# post-transcriptional gene silencing

Organism: Rattus norvegicus
Source: Gene Ontology annotations
Aspect: biological process
Further genes annotated only to more specific terms: 388
Evidence codes: IEA electronic annotation; IMP mutant phenotype; ISO sequence orthology

The inactivation of gene expression that occurs after transcription.

Genes annotated directly (9):
- Endou (endonuclease, poly(U)-specific): involved in, ISO
- Dicer1 (dicer 1 ribonuclease III): involved in, IEA
- Mir33 (microRNA 33): acts upstream of or within, ISO
- Mir34c (microRNA 34c): acts upstream of or within, ISO
- Elavl1 (ELAV like RNA binding protein 1): involved in, IEA; ISO
- Gigyf2 (GRB10 interacting GYF protein 2): involved in, IEA; ISO
- Pum1 (pumilio RNA-binding family member 1): involved in, IEA; ISO
- Celf1 (CUGBP, Elav-like family member 1): involved in, IMP (has input Hmox1; occurs in cardiac myoblast) PMID:30508596; IEA; ISO
- Celf2 (CUGBP, Elav-like family member 2): involved in, IMP (has input Hmox1) PMID:30508596; IEA

Identifier: GO:0016441
Synonyms: posttranscriptional gene silencing; PTGS
Parent terms: is a post-transcriptional regulation of gene expression; is a negative regulation of gene expression
Child terms with annotated genes: regulatory ncRNA-mediated post-transcriptional gene silencing (384); target-directed miRNA degradation (8)
